Relations of Saccharomyces cerevisiae RPS15 in curated interaction databases, through Pathway Commons

RPS15 interacts with COX20 (BioGRID) [PMID 27550809]; DSN1 (BioGRID) [PMID 21107429]; LTV1 (BioGRID) [PMID 21283762]; NAB2 (BioGRID) [PMID 19840948]; NAF1 (BioGRID) [PMID 15798213]; NOC4 (BioGRID) [PMID 29361028]; ORC1 (BioGRID) [PMID 20595233]; RAI1 (BioGRID) [PMID 12612077]; RPN1 (BioGRID) [PMID 18757749]; TOM1 (BioGRID) [PMID 27552055].
RPS15 is in a complex with RPS12 (IntAct) [PMID 14681455, 26565899, 26686636, 29155690]; RPS13 (IntAct) [PMID 14681455, 26565899, 26686636, 29155690]; RPS2 (IntAct) [PMID 14681455, 26565899, 26686636, 29155690]; RPS20 (IntAct) [PMID 14681455, 26565899, 26686636, 29155690]; RPS3 (IntAct) [PMID 14681455, 26565899, 26686636, 29155690]; RPS5 (IntAct) [PMID 14681455, 26565899, 26686636, 29155690].